# negative regulation of stress-activated mapk cascade

Organism: Homo sapiens
Source: Harmonizome dataset GO Biological Process Annotations 2015
Set type: biological process

Any process that stops, prevents, or reduces the frequency, rate or extent of signal transduction mediated by the stress-activated MAPK cascade. (Gene Ontology, GO_0032873)

Genes (38):
- AIDA (axin interactor, dorsalization associated)
- AKT1 (AKT serine/threonine kinase 1)
- AMBP (alpha-1-microglobulin/bikunin precursor)
- DACT1 (dishevelled binding antagonist of beta catenin 1)
- DNAJA1 (DnaJ heat shock protein family (Hsp40) member A1)
- DUSP10 (dual specificity phosphatase 10)
- DUSP19 (dual specificity phosphatase 19)
- DUSP3 (dual specificity phosphatase 3)
- F2RL1 (F2R like trypsin receptor 1)
- FKTN (fukutin)
- FOXM1 (forkhead box M1)
- FOXO1 (forkhead box O1)
- GPS2 (G protein pathway suppressor 2)
- GSTP1 (glutathione S-transferase pi 1)
- HDAC3 (histone deacetylase 3)
- HIPK3 (homeodomain interacting protein kinase 3)
- IGBP1 (immunoglobulin binding protein 1)
- ITCH (itchy E3 ubiquitin protein ligase)
- MAPK8IP1 (mitogen-activated protein kinase 8 interacting protein 1)
- MARVELD3 (MARVEL domain containing 3)
- MECOM (MDS1 and EVI1 complex locus)
- MEN1 (menin 1)
- MYC (MYC proto-oncogene, bHLH transcription factor)
- NCOR1 (nuclear receptor corepressor 1)
- PAFAH1B1 (platelet activating factor acetylhydrolase 1b regulatory subunit 1)
- PBK (PDZ binding kinase)
- PDCD4 (programmed cell death 4)
- PER1 (period circadian regulator 1)
- PINK1 (PTEN induced kinase 1)
- PRKN (parkin RBR E3 ubiquitin protein ligase)
- SERPINB3 (serpin family B member 3)
- SFRP1 (secreted frizzled related protein 1)
- SFRP2 (secreted frizzled related protein 2)
- SFRP5 (secreted frizzled related protein 5)
- TAOK3 (TAO kinase 3)
- TP73 (tumor protein p73)
- ZMYND11 (zinc finger MYND-type containing 11)
- ZNF675 (zinc finger protein 675)

Link: http://amigo.geneontology.org/amigo/term/GO:0032873
